# nucleus-vacuole junction

Organism: Caenorhabditis elegans
Source: Gene Ontology annotations
Aspect: cellular component
Evidence codes: IBA biological aspect of ancestor

An organelle membrane contact site formed between the vacuole membrane and the outer nuclear membrane. In S. cerevisiae these contacts are mediated through direct physical interaction between Vac8p and Nvj1p.

Genes annotated directly (1):
- vps-15 (non-specific serine/threonine protein kinase): is active in, IBA

Identifier: GO:0071561
Synonyms: nucleus-vacuole membrane contact site; NV junction; NVJ
Parent terms: is a organelle membrane contact site
